plastid inner membrane
Arabidopsis thaliana, Gene Ontology annotations

The inner, i.e. lumen-facing, lipid bilayer of the plastid envelope; also faces the plastid stroma.

Identifier: GO:0009528
Parent terms: is a organelle inner membrane; is a plastid membrane
Child terms with annotated genes: chloroplast inner membrane (104)
Aspect: cellular component
Evidence codes: EXP inferred from experiment; IDA direct assay; IEA electronic annotation; TAS traceable author statement

Genes annotated directly (5):
- AT4G38490 (uncharacterized protein): located in, IDA PMID:26406904
- CUE1 (Glucose-6-phosphate/phosphate translocator-like protein): located in, TAS PMID:10488230
- KEA2 (K+ efflux antiporter 2): located in, EXP PMID:33485149; IEA
- PARC6 (plastid division protein): located in, IDA PMID:19453460
- PSB29 (photosystem II reaction center PSB29 protein): located in, IDA PMID:16582010

Further genes annotated to more specific terms (102):
ABCI10, ABCI11, ABCI14, ABCI15, ACA1, ACD1, ACD1-LIKE, ANTR2, APG1, ARASP, ARC6, AT1G04945, AT1G05140, AT1G08530, AT1G33265, AT1G42960, AT1G50740, AT1G55930, AT1G78560, AT1G78620, AT2G17695, AT2G26240, AT2G38550, AT2G43630, AT3G09860,
AT3G13070, AT3G20510, AT3G43520, AT3G49560, AT3G51140, AT3G57280, AT3G60590, AT3G61870, AT4G13010, AT4G13590, AT4G31040, AT5G01590, AT5G09995, AT5G12470, AT5G13720, AT5G19500, AT5G24650, AT5G24690, AT5G62720, CAC3, CDF1, cemA, CH1, CJD1, CLPC1,
COR314-TM2, COR413IM1, CRD1, DiT1, DIT2.1, DiT2.2, emb1211, emb2410, emb2458, EMB269, EMB3144, FAD6, FAD7, FTSH12, FtsHi1, FZL, GUN5, HMA1, KEA1, LCD1, LPPepsilon1, LPPepsilon2, LPPgamma, LrgB, MCD1,
MDH, Mfl1, MGD1, MIND, MINE1, OEP37, PGLCT, PHT2;1, PTAC4, RBL10, RBL15, RCP1, RER1, SHS1, SULA, TIC110, Tic20-I, Tic20-II, Tic20-IV, Tic20-V, TIC21, Tic32-IVa, TIC40, TIC55-II, Tic62,
VTE1, ycf1
